Organism: Homo sapiens
Source: Enrichr library Rare Diseases AutoRIF ARCHS4 Predictions
Set type: genes associated with a disease
Resource: https://amp.pharm.mssm.edu/geneshot/

Genes (200):
AC079150.2, ACIN1, ADAMTS7, AFDN, ALDH3A2, ALYREF, AOX1, AP3D1, ARVCF, ASXL1, ATXN2L, BAG6, BAHD1, BAZ2A, BRAT1, BTBD2, C7, CARHSP1, CBX2, CCAR2, CCDC88C, CDC34, CDC5L, CHD4, CHERP,
CIC, CIMIP2B, CMTR1, CNOT3, CREBBP, CROCC, CSNK1G2, CYP11A1, CYP11B1, CYP17A1, CYP21A2, DAG1, DCAF15, DDB1, DDX17, DDX39B, DHCR24, DHCR7, DHH, DOT1L, DPYSL3, DUS1L, ECI1, EHMT2, EP400,
EPHX1, ERF, FADS2, FAM171A2, FBN3, FBRSL1, FBXL19, FBXO10, FDX1, FDXR, FOXO4, FREM2, FSCN1, GCN1, GFER, GGA1, GLDC, GNRHR, GRAMD1B, GSTA1, GTF3C1, H1-10, HCFC1, HES7, HNRNPA0,
HNRNPL, HNRNPUL1, HS2ST1, HS6ST1, HSD3B2, IGF2BP1, IGF2BP2, IGFBP2, IHH, ILF3, INHA, INHBB, KHDRBS1, KHSRP, KIF26A, KPNB1, LDLR, LMNB1, LMNB2, LONP1, LSM14B, LSS, LYVE1, MAML1, MC2R,
MDK, MED25, MEN1, MOGS, MST1, MTA1, NAT14, NELFB, NFATC4, NIPSNAP1, NLGN2, NOP53, NR5A1, NRK, OBSL1, PATZ1, PBX2, PEG3, PFAS, PHB2, PHRF1, PKD1P1, PLCG1, POR, PRR12,
PRRC2A, PTBP1, PTOV1, QPRT, QSOX2, RAB11FIP3, RAC3, RACK1, RBP3, RCC2, RCOR2, REXO1, RNF44, RP11-283C24.2, RP11-958N24.1, RPL7A, RPS15A, RPSA, S1PR3, SALL2, SBF1, SCAP, SCARB1, SEPTIN9, SERPINA5,
SETD1A, SF3A2, SFPQ, SGSM2, SIX5, SLC26A1, SLC47A1, SMARCA4, SMARCB1, SMARCC1, SMARCD1, SMG5, SMO, SMPD4, SNAPC4, SNRNP70, SNRPA, SPINDOC, SREBF2, SRRM2, SRRT, STAR, STRN4, SULT2A1, SYNGAP1,
TAF1C, TBCD, TCF3, TEAD2, TM7SF2, TMEM259, TMEM94, TRAF4, TRIM28, TRIM71, TRRAP, UBA1, UBE2E1, UBTF, UNC119B, UPF1, USP35, VAV2, ZBTB12, ZC3H7B, ZMYM3, ZNF219, ZNF275, ZNF48, ZNF618

Gene list: Penis agenesis
